thiol oxidase activity
Nakaseomyces glabratus CBS 138, Gene Ontology annotations

Catalysis of the reaction: 2 R'C(R)SH + O2 = R'C(R)S-S(R)CR' + 2 H2O2.

Identifier: GO:0016972
Parent terms: is a disulfide oxidoreductase activity; is a oxidoreductase activity, acting on a sulfur group of donors, oxygen as acceptor
Child terms with annotated genes: flavin-dependent sulfhydryl oxidase activity (1)
Aspect: molecular function
Evidence codes: IEA electronic annotation

Genes annotated directly (2):
- CAGL0G00946g: enables, IEA
- CAGL0H06919g: enables, IEA
